Organism: Homo sapiens
Source: Enrichr library Rummagene signatures
Set type: gene sets mined from supplementary tables of open-access papers
Resource: https://rummagene.com/

Labelled down (153):
ABI2 ADCY5 ADCY9 ADNP AGAP2 AHNAK ALDH5A1 ANK2 ANK3 ANP32A ANP32CP APH1A ARHGAP30 ARHGAP32 ARHGAP5 ARID1B ARIH1 ASH1L CACNA2D3 CAPRIN1 CCDC88C CDC42BPB CDH10 CDKL5 CERT1
CHD1 CHD2 CHD4 CHD8 CHRFAM7A CHRNA7 CREBBP CSMD1 CSTF2T CTNND2 CTTNBP2 CUL3 CUL7 DHX9 DIP2A DLG2 DLG4 DLGAP1 DNAJC6 DOCK8 DSCAM DVL3 DYRK1A EPHB2 FAM8A1
FOXP1 GABRB3 GALNT18 GIGYF2 GLI2 GPS1 GRB10 GRIA2 GRIN2A HDAC9 HECTD1 HIVEP3 HUWE1 IQGAP3 ITPR1 KAT2B KATNAL2 KCNH1 KIRREL3 KMT2C KMT2E LAMC3 MAGEL2 MAP3K1 MFRP
MKI67 MYH9 NAA15 NAV2 NCOR1 NEMF NISCH NR2E3 NRXN1 NSD2 NTM NTNG1 NUAK1 PARD3B PASK PAX5 PCOLCE PHF2 PHF3 PHF7 PHIP PIK3CA PLXNB1 POGZ PPM1D
PPP2R5D PROX2 PSEN2 PTEN PTK7 PTPN11 RANBP2 RELN RIMBP2 RIMS1 SCN1A SCN2A SETBP1 SETD2 SETD5 SHANK2 SLITRK5 SMAD4 SMARCC2 SMC3 SPAST SPP2 SRCAP SRGAP3 SRM
ST3GAL6 STAG1 STXBP1 SUPT16H SVIL SYNCRIP TANC2 TBR1 TCF4 TCF7L2 TNRC18 TNRC6B TRIO TRIP12 TRRAP TSC2 TUBA1A UBN2 UIMC1 UNC80 WAC WDFY3 WNT7B ZC3H4 ZFHX3
ZMYM2 ZMYND11 ZNF292

Gene list: PMC5374041-NIHMS846201-supplement-2.xlsx-Table S14-Supplementary Table 14 Rank-ordered Observed DN P-Values With Corresponding Odds Ratios
Study: PMC5374041
